microRNA set: inhibitory synapse (GO:0060077)
Species: Mus musculus
Database: miEAA, GO Annotations indirect mature

microRNAs (105):
- mmu-let-7b-5p
- mmu-miR-101a-3p
- mmu-miR-101b-3p
- mmu-miR-105
- mmu-miR-1192
- mmu-miR-129-1-3p
- mmu-miR-129-2-3p
- mmu-miR-129-5p
- mmu-miR-1306-5p
- mmu-miR-136-5p
- mmu-miR-144-3p
- mmu-miR-146a-3p
- mmu-miR-149-5p
- mmu-miR-150-5p
- mmu-miR-17-5p
- mmu-miR-181a-5p
- mmu-miR-1896
- mmu-miR-1971
- mmu-miR-1981-5p
- mmu-miR-19b-3p
- mmu-miR-1a-3p
- mmu-miR-1b-5p
- mmu-miR-204-5p
- mmu-miR-206-3p
- mmu-miR-211-5p
- mmu-miR-2136
- mmu-miR-218-5p
- mmu-miR-24-3p
- mmu-miR-26a-5p
- mmu-miR-291a-3p
- mmu-miR-294-3p
- mmu-miR-295-3p
- mmu-miR-297a-5p
- mmu-miR-297b-3p
- mmu-miR-297b-5p
- mmu-miR-297c-5p
- mmu-miR-301b-3p
- mmu-miR-302a-3p
- mmu-miR-302b-3p
- mmu-miR-302d-3p
- mmu-miR-3058-3p
- mmu-miR-3064-5p
- mmu-miR-3065-5p
- mmu-miR-3085-3p
- mmu-miR-3087-3p
- mmu-miR-3092-3p
- mmu-miR-3098-5p
- mmu-miR-30e-5p
- mmu-miR-3110-5p
- mmu-miR-324-3p
- mmu-miR-329-3p
- mmu-miR-335-3p
- mmu-miR-337-3p
- mmu-miR-337-5p
- mmu-miR-340-5p
- mmu-miR-342-3p
- mmu-miR-343
- mmu-miR-3470a
- mmu-miR-3473c
- mmu-miR-34b-5p
- mmu-miR-362-3p
- mmu-miR-362-5p
- mmu-miR-376c-3p
- mmu-miR-377-3p
- mmu-miR-384-3p
- mmu-miR-466a-3p
- mmu-miR-466b-3p
- mmu-miR-466c-3p
- mmu-miR-466d-3p
- mmu-miR-466d-5p
- mmu-miR-466e-3p
- mmu-miR-466f-3p
- mmu-miR-466h-3p
- mmu-miR-466i-3p
- mmu-miR-466i-5p
- mmu-miR-466k
- mmu-miR-466l-3p
- mmu-miR-466l-5p
- mmu-miR-466m-3p
- mmu-miR-466n-3p
- mmu-miR-466o-3p
- mmu-miR-466p-3p
- mmu-miR-466q
- mmu-miR-467f
- mmu-miR-467g
- mmu-miR-488-3p
- mmu-miR-495-3p
- mmu-miR-5119
- mmu-miR-5125
- mmu-miR-5127
- mmu-miR-541-5p
- mmu-miR-592-5p
- mmu-miR-669c-3p
- mmu-miR-669f-3p
- mmu-miR-669m-3p
- mmu-miR-669n
- mmu-miR-6948-5p
- mmu-miR-696
- mmu-miR-6999-3p
- mmu-miR-7053-3p
- mmu-miR-743b-5p
- mmu-miR-758-3p
- mmu-miR-7681-5p
- mmu-miR-7b-5p
- mmu-miR-9-5p
